establishment of centrosome localization
Homo sapiens, miEAA, miRPathDB GO Biological process mature

microRNAs (1):
- hsa-miR-18a-5p
